Organism: Mus musculus
Source: Gene Ontology annotations
Aspect: biological process
Evidence codes: IEP expression pattern

Genes annotated directly (1):
- Hes1 (hes family bHLH transcription factor 1): involved in, IEP PMID:15821257

Further genes annotated to more specific terms (1):
Osr1

GO term: renal interstitial fibroblast development
The process whose specific outcome is the progression of a renal interstitial fibroblast over time, from its formation to the mature structure.
Identifier: GO:0072141
Synonyms: kidney interstitial cell development
Parent terms: is a cell development; part of kidney interstitial fibroblast differentiation
Child terms with annotated genes: metanephric interstitial fibroblast development (1)
